# alanine, aspartate and glutamate metabolic pathway

Organism: Homo sapiens
Source: Rat Genome Database Pathway Ontology annotations
Evidence codes: IEA electronic annotation

Those metabolic reactions involved in the synthesis, utilization and/or degradation of alanine, aspartate and glutamate.

Genes annotated directly: IEA from KEGG (32):
GFPT1 ASL GAD1 NIT2 GAD2 GLUL GLUD2 ABAT CAD GLS2 IL4I1 CPS1 ALDH5A1 ASS1 PPAT ACY3 GOT1 ASPA ADSS2 GPT ASNS GLS AGXT GLUD1 ADSL
ADSS1 ALDH4A1 GPT2 AGXT2 DDO GFPT2 GOT2

Identifier: PW:0000028
Parent terms: is a amino acid metabolic pathway (KEGG)
